Organism: Mus musculus
Source: miEAA, miRWalk Pathways mature

microRNAs (8):
mmu-miR-122-5p, mmu-miR-181b-5p, mmu-miR-223-3p, mmu-miR-30e-5p, mmu-miR-324-3p, mmu-miR-340-5p, mmu-miR-541-5p, mmu-miR-7b-5p

microRNA set: mmu00500 Starch and sucrose metabolism
